# AT1G05805

Organism: Arabidopsis thaliana
Source: AGRIS AtRegNet

Confirmed direct targets, PMID 25533953 (1):
- VND7 (vascular related NAC-domain protein 7)
